T helper 1(Th1) cell, Arthrosis
Homo sapiens, CellMarker 2.0

Cell Ontology: CL:0000545
Papers: Comprehensive TCR repertoire analysis of CD4 + T-cell subsets in rheumatoid arthritis. Journal of autoimmunity 2020 (PMID 32115259)
Tissue: Arthrosis
Condition: normal

Marker genes (1):
- CXCR3 (C-X-C motif chemokine receptor 3): experiment (PMID 32115259)
